# hsa-miR-518c

Organism: Homo sapiens
Source: Harmonizome dataset TargetScan Predicted Nonconserved microRNA Targets
Set type: microRNA
Association: target gene-microRNA associations predicted using nonconserved miRNA seed sequences
Measurement: association by computational motif search

Genes (48):
MYO10, RPS9, ZC3H12B, FRMD6, QKI, FBXO3, MDM2, WWP2, SLCO4C1, ZNF185, LINC02915, PSME3, C1QTNF2, PRDX6, COXFA4, CCDC69, C5orf15, LPIN1, TOLLIP, FOXRED2, OPA1, RAB19, YIPF4, SAMD12, PARP11,
SLC25A42, CCN4, HNRNPUL1, PLEKHH2, CEP20, CXADR, PDK3, ARHGEF37, DAP, DPH3, RBBP8, ARHGAP23, RNF150, LAPTM4B, TMEM71, CFAP410, H2AZ2, LTAP1, ETV1, DNMT3A, PRUNE1, C5orf46, DERA

Link: http://www.targetscan.org/cgi-bin/targetscan/vert_70/targetscan.cgi?mirg=hsa-miR-518c
